GO term: ferric-chelate reductase activity
Species: Mus musculus
Database: Gene Ontology annotations
Description: Catalysis of the reaction: 2 Fe3+-chelate + electron donor = 2 Fe2+-chelate + electron acceptor.
Identifier: GO:0000293
Synonyms: ferric chelate reductase activity; iron chelate reductase activity
Parent terms: is a ferric iron reductase activity
Child terms with annotated genes: ferric-chelate reductase (NADPH) activity (3)
Aspect: molecular function
Evidence codes: IDA direct assay; IMP mutant phenotype

Genes annotated directly (1):
- Steap3 (STEAP family member 3): enables, IDA PMID:16227996; IMP PMID:16227996

Further genes annotated to more specific terms (2):
- Steap4 (STEAP family member 4)
- Steap2 (six transmembrane epithelial antigen of prostate 2)
